Set: inhibitory
Species: Homo sapiens
Database: Harmonizome dataset GeneRIF Biological Term Annotations
Set type: biological term
Association: gene-biological term associations from literature-supported statements describing functions of genes
Measurement: association by literature curation

Genes (1085):
A2M, ABCA1, ABCB1, ABCC1, ABCC8, ABCG1, ABCG2, ABL1, ACE2, ACKR1, ACKR3, ACP5, ACTA2, ACTN4, ACVR1, ACVR1B, ADAM12, ADAM17, ADAM33, ADAMTS13, ADARB1, ADH5, ADIPOQ, ADIPOR1, ADORA2A,
ADORA2B, ADORA3, ADRA1A, ADRA1B, ADRA1D, ADRB2, ADRB3, AGER, AGRP, AGT, AGTR1, AHCYL1, AHR, AIP, AKAP12, AKT1, AKT2, ALCAM, ALDH5A1, ALOX15, AMH, ANGPTL4, ANXA2, APAF1, APBB2,
APEX1, APLN, APOA1, APOB, APOBEC3G, APOBEC3H, APOC2, APP, AR, ARHGDIA, ARHGDIG, AS3MT, ASCL2, ASIC3, ATF4, ATG13, ATM, ATP1A1, ATP2A1, ATP5F1E, ATP5IF1, ATP5ME, AURKA, AURKB, AVEN,
AVP, AXIN1, B2M, B3GAT1, BAG3, BAK1, BARD1, BAX, BBC3, BCL10, BCL2, BCL2L1, BCL2L11, BCL3, BCL6, BCR, BDNF, BECN1, BICC1, BIRC5, BIRC7, BLM, BMAL1, BMI1, BMP2,
BMP4, BMP7, BPIFA1, BRCA1, BSG, BTLA, C1QBP, C1RL, C3, C5, CA14, CA2, CA9, CACNA1A, CACNA1C, CACNA1H, CALB1, CALB2, CALCA, CALD1, CALR, CAND1, CAPN1, CARD11, CARD9,
CASP1, CASP2, CASP3, CASP8, CASP9, CAST, CAV1, CBL, CBS, CBX1, CBX3, CBX5, CCL17, CCL18, CCL2, CCL22, CCL5, CCN2, CCNB1, CCND2, CCNE1, CCNG1, CCNT1, CD19, CD1C,
CD1D, CD200, CD200R1, CD22, CD226, CD244, CD274, CD276, CD28, CD300A, CD300C, CD300LF, CD33, CD34, CD36, CD4, CD40, CD40LG, CD47, CD5, CD59, CD5L, CD74, CD80, CD83,
CD99, CDC20, CDC25A, CDH1, CDH7, CDK1, CDK2, CDK5R1, CDK9, CDKN1A, CDKN1B, CDKN2A, CDKN2D, CDT1, CDX2, CEACAM1, CEACAM3, CEBPA, CEBPB, CEBPD, CELF2, CERS2, CERS4, CERS6, CFLAR,
CFTR, CGA, CGB3, CHD6, CHEK1, CHI3L1, CHRM4, CHRNA7, CHST10, CHUK, CIDEC, CIITA, CLCN2, CLDN6, CLEC12A, CLEC12B, CLEC2D, CLOCK, CNR1, CNTF, COL1A1, COMT, COPS5, CPEB1, CPT1A,
CR1, CRB2, CRH, CRK, CRKL, CRP, CSF1R, CSF2, CSF3, CSK, CST3, CST6, CTCF, CTCFL, CTF1, CTLA4, CTNNB1, CTSD, CTSS, CUL1, CXCL10, CXCL12, CXCL8, CXCR2, CXCR4,
CYP11A1, CYP19A1, CYP1A2, CYP27B1, CYP2B6, CYP2C9, CYP3A4, CYP3A5, DAB2, DAPK1, DCLRE1C, DCN, DCT, DCUN1D1, DDT, DEFB1, DEK, DFFB, DIABLO, DIRAS3, DKK1, DLEC1, DLL1, DMBT1, DNAJA1,
DNMT1, DOK1, DPP4, DPYSL2, DRD4, DUOX1, DUSP1, DYNLL1, DYRK1A, E2F1, E2F5, E2F6, EAF2, ECRG4, EDN1, EEF1A1, EFEMP1, EGFR, EGR1, EHD3, EIF2A, EIF2AK2, EIF4A1, EIF4E, EIF4G1,
ENO1, EP300, EPAS1, EPRS1, ERBB2, ERBB4, ERG, ESR1, ESR2, ETS1, ETV5, EYA3, EZR, F10, F11, F2, F3, F8, FADD, FAIM, FAS, FBLN1, FCER2, FCGR2A, FCGR2B,
FCGR2C, FCGR3A, FCMR, FECH, FEN1, FGF1, FGF19, FGF2, FGF7, FKBP1A, FKBP8, FLT1, FMR1, FOLH1, FOLR2, FOS, FOXA1, FOXC1, FOXC2, FOXL1, FOXL2, FOXO1, FOXO3, FOXP1, FOXP3,
FRAT1, FSTL1, FURIN, FYN, GAB1, GABBR1, GABRA1, GABRB1, GABRB2, GABRG2, GAD1, GAD2, GCSAM, GDF15, GDF2, GEM, GHR, GHRL, GIPR, GJA1, GLO1, GLRA1, GLRB, GM2A, GMEB1,
GMNN, GNB3, GNRHR, GP1BA, GP6, GPER1, GPHN, GPR68, GRIK1, GRIN2A, GRK2, GSK3B, GSR, GSTM2, GTF2I, GZMB, H2BC10, H3C2, HAVCR2, HCRTR1, HDAC1, HDAC2, HDAC3, HDAC4, HEPACAM,
HEXIM1, HGS, HHEX, HIF1A, HIF3A, HIVEP3, HJV, HLA-B, HLA-C, HLA-DRB1, HLA-E, HLA-G, HMOX1, HNF4A, HNRNPA2B1, HOPX, HPN, HPSE, HR, HRAS, HRH1, HRH2, HRH4, HS3ST3B1, HSD17B10,
HSF1, HSP90AA1, HSPA4, HSPA5, HSPB1, HTRA1, HTT, HYAL1, HYOU1, IAPP, ID1, ID2, IDO1, IFI16, IFITM1, IFITM2, IFITM3, IFNA1, IFNB1, IFNG, IGF1, IGF1R, IGFBP2, IGFBP3, IGFBP6,
IGHE, IKBKB, IKBKG, IL10, IL11, IL13, IL13RA2, IL17A, IL17RD, IL18, IL1B, IL1R2, IL20, IL21, IL22, IL22RA1, IL22RA2, IL24, IL2RA, IL31RA, IL4, IL6, IL6ST, ILK, INF2,
ING4, INHBA, INPP5D, INPPL1, INS, IRAK3, IRF5, IRF7, IRF9, IRS1, ISG15, ITCH, ITGA3, ITGA5, ITGA6, ITGAV, ITGB1, ITGB3, ITSN1, JAG1, JAK2, JARID2, JUN, KAT2B, KCNA3,
KCNB1, KCNE4, KCNH2, KCNJ12, KCNJ13, KCNJ3, KCNJ5, KCNK2, KCNQ1, KDM5A, KDR, KIF21A, KIF5A, KIR2DL1, KIR2DL2, KIR2DL3, KIR2DL4, KIR2DL5A, KIR2DL5B, KIR2DS1, KIR2DS2, KIR2DS5, KIR3DL1, KIR3DL2, KIR3DL3,
KIR3DS1, KISS1, KLF4, KLF5, KLRC1, KLRC2, KLRD1, KLRG1, KLRK1, KNG1, LAIR1, LAMTOR2, LCK, LCMT1, LDLR, LECT2, LEP, LEPR, LGALS3, LIF, LIFR, LILRB1, LILRB2, LILRB3, LILRB4,
LIN28A, LINGO1, LPL, LPXN, LRFN5, LRG1, LRIG1, LRIG3, LRP4, LRP6, LRRK2, LTA, LUM, LYN, MALT1, MAOB, MAP3K12, MAP3K5, MAP3K7, MAPK1, MAPK14, MAPK3, MAPK8, MAPT, MARCHF5,
MASP1, MBNL1, MC1R, MCL1, MDM2, ME2, MEF2A, MERTK, MET, MGP, MIA, MID1, MIF, MIIP, MIR100, MIR122, MIR141, MIR145, MIR152, MIR155, MIR181A2, MIR181B1, MIR195, MIR203A, MIR206,
MIR211, MIR22, MIR34A, MIR375, MIR381, MIR424, MIR451A, MIR497, MIR503, MIR9-1, MIRLET7A1, MIRLET7G, MLPH, MME, MMP1, MMP14, MMP2, MMP3, MMP8, MMP9, MPIG6B, MPO, MRPL41, MRTFA, MSR1,
MST1, MT2A, MT3, MTOR, MTUS1, MUC1, MUC16, MX1, MYC, MYCN, MYL12B, MYOD1, NADK, NAIP, NCAM1, NCF4, NCOA3, NCR1, NCR2, NCR3, NCR3LG1, NDRG2, NDST1, NEDD4L, NEDD8,
NEWENTRY, NF1, NFATC1, NFE2L2, NFKB1, NFKB2, NFKBIA, NGDN, NKRF, NKX3-1, NLRP12, NME1, NOBOX, NODAL, NOS2, NOS3, NOTCH1, NOTCH2, NOTCH3, NOXA1, NPM1, NPR1, NPSR1, NR0B2, NR1H3,
NR1H4, NR1I2, NR3C2, NR4A1, NRIP1, NTHL1, NTN4, NUCLEOLIN, NUMB, NUPR1, OCLN, OCRL, ODC1, OGFR, OGT, OPRD1, OPRM1, OSM, OSMR, OXT, P2RY1, P2RY12, P2RY2, PADI2, PAEP,
PAG1, PANX1, PARN, PAWR, PAX7, PAXBP1, PCBP1, PCSK9, PDCD1, PDCD5, PDCD6IP, PDCL, PDE4A, PDE4C, PDE6H, PDE8A, PDGFRB, PEA15, PEBP1, PECAM1, PER1, PF4, PFKM, PFN1, PGR,
PHLPP1, PHLPP2, PI3, PIAS1, PIAS4, PIK3CA, PIK3CB, PIK3CG, PIK3IP1, PIK3R1, PIM1, PINX1, PITX2, PKIB, PLA2G2A, PLA2G6, PLA2G7, PLAA, PLAT, PLAU, PLAUR, PLCB2, PLCZ1, PLEKHO1, PLK1,
PLN, PLP1, PNPLA2, POLB, POMC, POU2F2, POU5F1, PPARA, PPARG, PPARGC1A, PPIE, PPM1D, PPME1, PPP1CA, PPP1CB, PPP1R12A, PPP1R14B, PPP1R14C, PPP1R14D, PPP1R16B, PPP1R1C, PPP2CA, PPP2R2B, PRDM1, PRKAA1,
PRKAB1, PRKACA, PRKACB, PRKAR2A, PRKCB, PRKCD, PRKCZ, PRKG1, PRKN, PRKRA, PRL, PRLR, PRMT1, PROC, PROS1, PRSS3, PRTG, PSCA, PSIP1, PSPH, PTAFR, PTBP2, PTCH1, PTCH2, PTEN,
PTENP1, PTGER3, PTGES, PTGFR, PTGIS, PTGS2, PTHLH, PTK2, PTN, PTPN1, PTPN11, PTPN13, PTPN6, PTPRC, PTPRS, PTPRZ1, PTX3, PXN, PYHIN1, RAB27A, RAB3A, RAB5A, RAC1, RACK1, RAD23A,
RAD51, RAF1, RAP1A, RAP2A, RAPGEF3, RARRES2, RASA1, RASD2, RB1, RB1CC1, RBM38, RBX1, RCAN1, REG3A, RELA, RGS13, RGS2, RGS4, RHEB, RHOA, RLN1, RND3, RNF111, RNH1, RNU1-4,
ROCK1, RPS6KA5, RPS6KB1, RUNX2, RUNX3, S100A4, S100A8, S100A9, S1PR1, SAA1, SCAMP3, SCARB1, SCG5, SCGB1A1, SCNN1G, SDC2, SDC4, SDCBP, SELL, SELP, SELPLG, SEMA3A, SEMA4A, SEMG1, SEMG2,
SERPINA1, SERPINA10, SERPINA3, SERPINB1, SERPINB3, SERPINB5, SERPINB7, SERPINC1, SERPINE1, SERPINF1, SESN3, SET, SFRP2, SFRP4, SGK1, SH2B3, SH2D1A, SHANK3, SIAH1, SIAH2, SIGLEC1, SIGLEC11, SIGLEC16, SIGLEC5, SIGLEC7,
SIGLEC8, SIGLEC9, SIRPA, SIRT1, SIVA1, SKI, SKIL, SKP2, SLAMF7, SLC12A3, SLC17A6, SLC17A7, SLC22A1, SLC22A2, SLC22A3, SLC32A1, SLC40A1, SLC5A1, SLC5A8, SLC6A3, SLC8A1, SLC8A2, SLC8A3, SLCO1B1, SLCO1B3,
SLPI, SMAD2, SMAD3, SMAD4, SMAD6, SMAD7, SMN1, SMN2, SMURF1, SNCA, SNCAIP, SOCS1, SOCS3, SOD1, SOST, SOX2, SP1, SP3, SPAG9, SPARC, SPHK1, SPINK5, SPINK9, SPN, SPP1,
SPRED1, SREBF1, SRSF9, SST, STAR, STAT1, STAT2, STAT3, STAT5B, STIM1, STK11, STK4, STX6, STXBP1, SULT1E1, SVIL, SYK, SYNCRIP, TAAR1, TAB2, TAB3, TAF1, TAF7, TANK, TAP1,
TARBP2, TARDBP, TCF3, TCP1, TDP2, TEK, TENT2, TERT, TF, TFAP2A, TFF3, TFPI, TFPI2, TFRC, TGFB1, TGFBI, TGFBR1, TGFBR2, TGM2, THBD, THBS1, TIE1, TIMP1, TIMP2, TIMP3,
TIMP4, TLCD3A, TLE5, TLR2, TLR3, TLR4, TLR7, TLR9, TNF, TNFAIP6, TNFRSF10B, TNFRSF11B, TNFRSF1A, TNFRSF1B, TNFSF10, TNFSF13B, TNIP1, TNNC1, TNNI3, TNNT3, TOE1, TOLLIP, TP53, TP63, TP73,
TRAF2, TRAF3, TRAF6, TREM1, TREM2, TREML3P, TRIB3, TRPC6, TRPV1, TRPV5, TSC22D3, TSLP, TTK, TTR, TWIST1, TXN, TXNDC17, TXNDC5, TYMP, TYRO3, UBE2I, UBE2M, UBIAD1, UCN2, UGDH,
ULK1, USF1, USF2, USP13, USP18, VASH1, VASP, VAV1, VCAM1, VDR, VEGFA, VHL, VIP, VIPAS39, VPS37A, VSIG4, VSTM1, VTCN1, VWF, WDR5, WDR6, WEE1, WIF1, WNK4, WNT1,
WNT16, XIAP, YWHAE, YY1, ZAP70, ZBTB7A, ZEB1, ZFAND5, ZMYND11, ZNF148
